Organism: Homo sapiens
Source: miEAA, miRPathDB GO Biological process mature

microRNAs (12):
hsa-miR-1-3p, hsa-miR-126-3p, hsa-miR-130a-3p, hsa-miR-196b-5p, hsa-miR-205-5p, hsa-miR-206, hsa-miR-21-5p, hsa-miR-302a-5p, hsa-miR-451a, hsa-miR-4670-5p, hsa-miR-494-3p, hsa-miR-6716-3p

microRNA set: ion homeostasis
